Organism: Xenopus tropicalis
Source: Gene Ontology annotations
Aspect: biological process
Evidence codes: ISS sequence or structural similarity

Genes annotated directly (1):
- foxo1 (forkhead box O1): acts upstream of or within, ISS PMID:22510882

Further genes annotated to more specific terms (4):
naa50, naa20, atat1, naa60

GO term: protein acetylation
The addition of an acetyl group to a protein amino acid. An acetyl group is CH3CO-, derived from acetic [ethanoic] acid.
Identifier: GO:0006473
Synonyms: protein amino acid acetylation
Parent terms: is a protein acylation
Child terms with annotated genes: N-terminal protein amino acid acetylation (3); internal protein amino acid acetylation (1); peptidyl-lysine acetylation (1)
